Organism: Homo sapiens
Source: Harmonizome dataset PFOCR Pathway Figure Associations 2024
Set type: pathway
Association: protein-pathway associations extracted from figures in published literature
Measurement: association by literature curation

Genes (18):
BAD, BAX, BID, BIK, BOK, CASP3, CASP8, DIABLO, ENDOG, FADD, FAS, FASLG, HRK, HTRA2, NAIP, TRADD, TRAF6, XIAP

Gene set: PMC2924379__F2
Examination of Apoptosis Signaling in Pancreatic Cancer by Computational Signal Transduction Analysis (Pathway Figure Optical Character Recognition, )
Study: PMC2924379
Link: https://pfocr.wikipathways.org/figures/PMC2924379__F2.html
